Organism: Homo sapiens
Source: miEAA, miRPathDB GO Biological process mature

microRNAs (1):
- hsa-miR-497-5p

microRNA set: positive regulation of heart rate by epinephrine-norepinephrine
